Organism: Homo sapiens
Source: Enrichr library PFOCR Pathways 2023
Set type: genes read from a pathway figure of a published paper
Resource: https://pfocr.wikipathways.org/

Genes (68):
- ACAA1 (acetyl-CoA acyltransferase 1)
- ACAA1A
- AGPS (alkylglycerone phosphate synthase)
- AGT (angiotensinogen)
- AMACR (alpha-methylacyl-CoA racemase)
- AMPH (amphiphysin)
- ATF2 (activating transcription factor 2)
- BAAT (bile acid-CoA:amino acid N-acyltransferase)
- BIK (BCL2 interacting killer)
- CAT (catalase)
- CD14 (CD14 molecule)
- CHL1 (cell adhesion molecule L1 like)
- CHM (CHM Rab escort protein)
- CROT (carnitine O-octanoyltransferase)
- DAO (D-amino acid oxidase)
- DAXX (death domain associated protein)
- DBP (D-box binding PAR bZIP transcription factor)
- DDO (D-aspartate oxidase)
- DHRS4 (dehydrogenase/reductase 4)
- EGF (epidermal growth factor)
- EGFR (epidermal growth factor receptor)
- EHD2 (EH domain containing 2)
- EPHX2 (epoxide hydrolase 2)
- FAS (Fas cell surface death receptor)
- FLNA (filamin A)
- GCK (glucokinase)
- GIP (gastric inhibitory polypeptide)
- GRB2 (growth factor receptor bound protein 2)
- GSTK1 (glutathione S-transferase kappa 1)
- HMGCL (3-hydroxy-3-methylglutaryl-CoA lyase)
- JUN (Jun proto-oncogene, AP-1 transcription factor subunit)
- LDLR (low density lipoprotein receptor)
- MAK (male germ cell associated kinase)
- MAX (MYC associated transcriptional regulator X)
- MLYCD (malonyl-CoA decarboxylase)
- MPV17 (mitochondrial inner membrane protein MPV17)
- MVK (mevalonate kinase)
- NLK (nemo like kinase)
- NUDT19 (nudix hydrolase 19)
- NUDT7 (nudix hydrolase 7)
- PAOX (polyamine oxidase)
- PECR (peroxisomal trans-2-enoyl-CoA reductase)
- PEX10 (peroxisomal biogenesis factor 10)
- PEX12 (peroxisomal biogenesis factor 12)
- PEX13 (peroxisomal biogenesis factor 13)
- PEX14 (peroxisomal biogenesis factor 14)
- PEX16 (peroxisomal biogenesis factor 16)
- PEX19 (peroxisomal biogenesis factor 19)
- PEX2 (peroxisomal biogenesis factor 2)
- PEX26 (peroxisomal biogenesis factor 26)
- PEX3 (peroxisomal biogenesis factor 3)
- PEX6 (peroxisomal biogenesis factor 6)
- PEX7 (peroxisomal biogenesis factor 7)
- PHYH (phytanoyl-CoA 2-hydroxylase)
- PIPOX (pipecolic acid and sarcosine oxidase)
- PLLP (plasmolipin)
- PMVK (phosphomevalonate kinase)
- PRDX1 (peroxiredoxin 1)
- PTS (6-pyruvoyltetrahydropterin synthase)
- PXMP2 (peroxisomal membrane protein 2)
- PXMP4 (peroxisomal membrane protein 4)
- SRF (serum response factor)
- STAM (signal transducing adaptor molecule)
- TAB2 (TGF-beta activated kinase 1 (MAP3K7) binding protein 2)
- TRA (T cell receptor alpha locus)
- TRAF2 (TNF receptor associated factor 2)
- VPS36 (vacuolar protein sorting 36 homolog)
- XDH (xanthine dehydrogenase)

Gene list: PMC7265888 AF2
Study: PMC7265888
